GO term: nuclear aryl hydrocarbon receptor complex
Species: Gallus gallus
Database: Gene Ontology annotations
Description: An aryl hydrocarbon receptor (AhR) complex found in the nucleus; ; consists of ligand-bound AhR and the aryl hydrocarbon receptor nuclear translocator (ARNT).
Identifier: GO:0034753
Synonyms: nuclear AhR complex; nuclear AHRC
Parent terms: is a aryl hydrocarbon receptor complex; is a nuclear protein-containing complex
Aspect: cellular component
Evidence codes: IEA electronic annotation

Genes annotated directly (2):
- AHR1A (aryl hydrocarbon receptor 1 alpha): is active in, IEA
- ARNT (aryl hydrocarbon receptor nuclear translocator): is active in, IEA
